# Lung_Boelens09_135genes

Organism: Homo sapiens
Source: GeneSigDB
Tissue: Lung
Study organism: Human
Platform: Agilent_HumanGenome
Source paper: PMID 19334046, TableS3b1

Table S3b. 135 downregulated genes in current- versus ex-smokers 

Genes (124):
ZNF592, LRIG1, DNAH2, EFHC1, AK1, UBXN11, DRC1, FOLR1, MPHOSPH10, XRCC1, RAMP1, CCDC8, SERPINI2, RASIP1, STEAP3, DRC7, EFEMP1, TMT1A, CC2D2A, ARMC3, CFAP157, DHCR24, DNAH9, EXOSC10, TTC21A,
ZMYND10, CCDC17, CFAP100, ERICH3, SPAG5, TTC12, HNF1A, RP4-758J18.6, CEP95, WDR38, MAT1A, CFAP52, EPN2, DNAH12, BBS2, ACKR4, CATSPER2P1, PAGR1, POTEM, GPR162, HPN, STK33, SLPI, SPACA9, RP11-231C14.4,
MYCBPAP, JPT2, FANK1, CFAP70, SLC23A1, C3, TPM2, FAM216B, PEX14, AC007000.1, STING1, AC002472.13, GAS2L2, CHRNA10, IK, CAST, DNAJA4, USP34, LAG3, PLEKHS1, DTX3, RGN, SRSF5, FHOD3, C6,
RABL2B, NPHP1, CCNA1, IRX5, ARL17A, PPP1R16B, RSAD2, GGA1, WDR6, CFAP119, CCDC78, LRWD1, CTB-134H23.1, FBXW10, SAPCD1, FHAD1, FOLR3, RUVBL2, CTSH, AC104809.3, IFT172, TUBB2A, OSBPL6, PRR29, SLC22A4,
SYNE1, UBAC1, SLC25A29, NUDC, INHBB, AK8, CYP4X1, RP11-315O6.1, CEP126, AFDN, LRRC61, CKB, MRNIP, AC007238.1, LRRC46, CAPS, CCDC88C, SCGB3A1, PPOX, AGBL2, FTO, ACSS1, NCOR2, CX3CL1
